Organism: Homo sapiens
Source: Harmonizome dataset Pathway Commons Protein-Protein Interactions
Set type: interacting protein
Association: protein-protein associations from low-throughput or high-throughput protein-protein interaction data
Measurement: association by data aggregation

Genes (132):
ACIN1 AGGF1 AMBRA1 AP3B1 AP3D1 AP3M1 AP3S1 ARB2A ARFGEF1 ARFGEF2 ATAD3A BAIAP2 C1orf35 CADM1 CIZ1 CLNS1A CREB3L2 CSNK2A1 CSNK2A2 CSNK2B CTNNB1 CTTNBP2NL CWC22 CWC27 DCAF1
DCAF7 DDB1 DEFA1 DHX15 DKC1 DPY30 DYNC1H1 DYNC1I2 DYNC1LI1 DYNC1LI2 DYNC2I1 DYNC2I2 DYNLL1 DYNLL2 DYNLRB1 EIF2B2 EIF2B4 EML3 ENY2 EPB41L1 EPB41L2 EPB41L3 FBXO30 FBXO38 GID8
GLCCI1 GPATCH8 GPHN GRK5 HDAC2 HMMR HSPA12A IFFO2 KANK2 KDM1A KIF21A KNSTRN LTF LYAR MASTL MLLT3 MOB4 MORC3 MPO MTPAP NAF1 NEK9 NUMA1 PDCD10 PIGR
PIP PIP4K2A PIP4K2B PIP4K2C PLA2G12A PNN PPP1CA PPP2CA PPP2CB PPP2R1A PRKAR2A PRMT5 PRP4K RAC1 RANBP9 RBFA RCOR1 RCOR3 RNPS1 RPS15 SACK1D SAP18 SCML1 SCOC SETD1A
SFN SKP1 SNRPB SPAG5 SRRM1 SRRM2 STK25 STRIP1 STRN STRN3 STRN4 TAF2 TLK1 TLK2 TP53BP1 TRPS1 VANGL1 WASF2 WDR26 WDR77 YWHAB YWHAE YWHAG YWHAH YWHAQ
YWHAZ ZC3H18 ZMYM2 ZMYM3 ZMYM4 ZNF609 ZRANB2

Gene set: KANK1
KN motif and ankyrin repeat domains 1. The protein encoded by this gene belongs to the Kank family of proteins, which contain multiple ankyrin repeat domains. This family member functions in cytoskeleton formation by regulating actin polymerization. This gene is a candidate tumor suppressor for renal cell carcinoma. Mutations in this gene cause cerebral palsy spastic quadriplegic type 2, a central nervous system development disorder. A t(5;9) translocation results in fusion of the platelet-derived growth factor receptor beta gene (PDGFRB) on chromosome 5 with this gene in a myeloproliferative neoplasm featuring severe thrombocythemia. Alternative splicing of this gene results in multiple transcript variants. A related pseudogene has been identified on chromosome 20. [provided by RefSeq, Dec 2014] (NCBI Entrez Gene Database, 23189)
Link: http://www.ncbi.nlm.nih.gov/gene/23189
